# Plasmodesma

Organism: Homo sapiens
Source: Harmonizome dataset COMPARTMENTS Text-mining Protein Localization Evidence Scores 2025
Set type: cellular component
Association: protein-cellular component associations from automated text-mining of biomedical literature
Measurement: association by text-mining

A fine cytoplasmic channel, found in all higher plants, that connects the cytoplasm of one cell to that of an adjacent cell. (Gene Ontology, GO_0009506)

Genes (968):
GOLPH3, CA8, AGO1, MYB, DICER1, PCDHGA5, KDELR1, SIX5, SLC10A3, PCDHB16, AGO4, MISP, PCDHB11, LAX1, PPBP, SLC1A5, ZNF346, GUSB, MAGEB2, HBS1L, CALR, HSPA4, AGO2, EEF1A1, SFRP4,
UGP2, CWC15, ASZ1, PPP3R2, CHORDC1, PDE7A, CALM3, TXN2, ADCY4, CPM, WFDC13, FBL, ADCY10, EIF4E, CALML3, CD302, PRODH, CALML6, CALML4, CALML5, AGO3, SLC11A1, SKP1, CTTNBP2, PPA1,
IL17C, TNFRSF10B, SIDT1, DNAJC22, TAX1BP3, NSG2, MILR1, HSP90AA1, MAPK4, NIF3L1, HSP90AB1, ATP12A, ATP4A, MAPK6, SNRK, SEC24A, GIPC1, LSM4, PRH1, EIF4G1, PRH2, PYDC1, PSG6, ZBTB25, PIWIL4,
ALG11, SLC50A1, ZNF398, PIWIL1, FRK, EEF1A2, H2BC21, FHDC1, MYC, EMG1, PXDNL, ALDH18A1, RSPH3, PXDN, DBI, CCT8, FBF1, MLEC, PEBP1, PSG4, RTN1, TRPC4AP, MYH14, GABARAPL2, TPCN1,
NFYC, MAP2K5, GABARAPL1, SIX3, DROSHA, REM1, PITX2, LGALS4, CUL1, SLC6A7, PRPF38B, PSG9, TXK, GAPDH, GTF3A, AMY1B, GPSM2, UGT3A2, SYT1, HPGDS, LOC102724560, UGT3A1, P3H3, AGFG1, SRRT,
AHCY, RTN3, HSPB6, EXOC7, NLRP2, LIM2, SLC48A1, NFYB, ETF1, PIN4, NBR1, CCNL2, EEF1B2, HSPA8, CIRBP, PFN3, CALR3, ACP7, G6PC1, SLC13A4, REEP5, AMY2A, R3HCC1L, BBOX1, GLIS3,
SIX6, CAMTA2, GNPDA1, AMY2B, BCKDHA, NECTIN3, AGL, PABPC1, PFN1, ANXA8L1, RPS2, DNAJB1, DCTN2, ESYT1, NRIP1, PIGP, MOAP1, SMARCA2, GBE1, CANX, DET1, SIX4, DDX42, SHMT1, NPR1,
ATL2, GSR, IGSF9, NCBP1, NAA15, PCSK5, AGPS, ATP6AP1, TPT1, RAB5A, AKTIP, SERPINB9, CDK5R1, PFN4, CTDSPL, SLCO6A1, H3C7, OSBP, ADCY5, SEC14L1, PLPP6, ADGRL1, MT1E, MTR, PGK2,
OPN1LW, H3-7, DNAJC13, H3C13, H3-5, H3-4, EBF3, NFYA, CHMP1A, DNAH8, PIGM, H3-3B, EIF4A1, ACSL6, ACSL1, NCBP2, TM9SF1, TRIT1, RPL5, PSORS1C2, GLRX, CRY2, ESYT2, SLC31A1, UGDH,
ERN2, MAP2K2, NLRX1, RABGAP1, HSPD1, TGFBI, LOX, EIF4A2, ATL3, PLEK2, TLN2, POGK, PLEK, FKBPL, SEBOX, OPHN1, ASCC3, SIX1, MAP3K1, CYP51A1, COIL, VAPA, ARF1, ANKRD46, MRS2,
TMEM37, CTDSP2, TLN1, HSPE1, NFXL1, TCF15, CLINT1, MYO5A, MAP4, ESF1, CRY1, MCTP2, TOM1, CETN1, XPO7, HAO1, CAMTA1, TAC4, FDX1, BCL11B, AOC2, SAR1A, PIK3C2A, RPTOR, PSMD5,
AMY1C, PZP, RBM27, MLST8, TMEM208, SAPCD1, VAX1, STIP1, TUB, ALYREF, GPR132, PLEKHA3, MRPL9, PIGV, LRIG1, AMY1A, RAN, TFF3, ARHGAP9, MAP2K1, PGC, CDIP1, CENPV, TBL1X, CHD7,
DAD1, OSCP1, SMARCA4, MTERF1, MIOX, VCP, RBX1, SLC44A1, RACK1, UBL5, NAT8, RBM8A, NUP85, SIDT2, EXOC2, EIF5AL1, SUGT1, IPO5, AK5, ATOX1, GLS2, PTBP1, DENND2B, EBF1, SP100,
MIF4GD, TYRP1, HPSE, SYCP2, ESYT3, SEC13, APEX1, PIGK, SRSF1, TUBA3D, GLUL, AHSA1, TRIM25, ABI3, TFDP3, HIPK3, SLC2A5, RNASEH1, XPO1, FA2H, SLC31A2, PPP4R1, APMAP, ALKBH1, TINF2,
BNIP1, TFAP2A, PDCL3, CHIT1, GAS1, VTA1, BZW1, SNX1, FGL1, GGPS1, H2AC19, EBF4, H2AZ1, ATG7, MIPEP, BRK1, MYLK, TTI2, CLTCL1, UPF2, CILK1, SERPINA4, ACOX1, SLC35A2, RPS5,
MCTP1, H2AC20, TCF20, BLCAP, UBE2B, GJE1, CDIPT, EEF2, GALE, PNMA1, OPRPN, CCND3, GABARAP, STIM1, PATL2, FMO1, STX18, MDH2, SAXO6, ALG1, FBXO39, EDF1, ZAR1, LRRD1, DNAL1,
PCDHGB7, ANK1, ZNG1B, SEC24B, PLBD2, UBE2A, CBLN1, POTEF, ERN1, TMBIM6, ELAC1, GPX7, EXOC6B, PXYLP1, B3GALT4, DCP2, EXOC3, POLR3H, FLOT1, RSPH6A, TERF1, GDPGP1, SNRPD3, YME1L1, PLS1,
SLC20A2, CCNB1, EXO1, ISYNA1, CLTC, GPX3, STK25, RABAC1, CRYGD, PSG3, GPLD1, CHMP2A, MAPK3, GDAP2, RAB18, YIPF1, LSM1, MRPL13, LXN, NXN, DACT1, PMVK, MOGAT2, RPL15, PGK1,
ADH1A, BBX, LAP3, SEC14L4, HOOK3, NIM1K, SHMT2, SPINK1, CDC42, ITK, COMT, SYT7, MFGE8, KRT28, ANXA1, PIGW, EPN2, DEGS1, SCD, TOR2A, API5, MBL2, EIF4E1B, SFMBT1, TBL1XR1,
ZFP2, GCFC2, MPEG1, TRNT1, BECN1, SLC40A1, DEFB103A, GLO1, SYT5, PCNA, GPX6, C2CD2L, NOA1, ATP2B4, VPS29, GGH, KRTAP1-1, CERT1, ZNF726, UFM1, GPX2, PPP1R14A, SERINC3, PPP6C, PNRC1,
MAT1A, MCIDAS, ZNF680, ADH5, MTCH2, ATG3, ALG3, SLC37A4, GRAMD2A, DNAJC14, ACSL5, APAF1, RAP2A, LDLRAP1, GPX8, UBL4A, UTP23, MT2A, HAND1, CD63, SUMO1, RBMS2, TPK1, MED28, FEZF1,
CIB3, RTN2, VDAC3, SLURP1, HSD17B6, SUCLG2, RMND5B, LRBA, RPL19, EHD3, TMEM201, RHOT2, NR2F6, RPLP2, EPN3, H6PD, CYB5R5, RAB3IL1, SCO1, CD151, ELF4, PPIG, PATL1, AGMAT, EBF2,
GPX5, TSG101, CD81, ACSL3, CLEC4M, CTPS2, AOC3, NR3C1, EHD2, AOC1, CXXC5, SCGB2A2, COX17, UPF1, SLC25A21, GMPS, S100G, SIGMAR1, CLPP, PRAG1, TELO2, COPS5, SKIC2, MDN1, HSP90B1,
DNAI1, CHML, DNAJC3, ABCB1, PPP2R2C, ALDH4A1, PSMD6, ETFA, CYB5R4, PEX19, CYB5R2, SDE2, ZNF185, UGT2B11, LACC1, WDR33, DCAF8L1, KRT6B, UGT2B28, ERVW-1, NEDD4, ELAC2, RNF103-CHMP3, UGT2A3, UGT2B10,
ALDH5A1, UGT2A2, RALGDS, RNASET2, RGS1, UGT1A5, BNIP5, MED18, CPOX, PSAT1, OS9, GAPDHS, PAICS, CD55, THOC3, PNMA3, LARP1, RCAN2, AHCYL2, XRN2, SF3B3, PTK6, ACO1, NRL, TECR,
CHD3, CTRB2, PLPP2, PARP1, CYB5R1, PPP3R1, PKM, PEX11A, TUBB4B, VPS4A, SEM1, CTRB1, RGS6, FLNA, XYLB, GSN, MMP10, ZNF569, GPHA2, GALM, ASIC3, YWHAE, HHAT, TPI1, PIP4K2A,
TKTL2, AKT1, FDX2, SPTLC2, UGT2B4, VARS1, DCAF8L2, RB1, UGT1A3, H1-8, FMN2, EVA1A, SEL1L2, RIMS1, FUS, EIF2AK3, RGS16, NUP155, UGT2B15, H2AC4, CYB5A, PARP3, CCDC6, ERI1, SEC61A1,
ADCY8, STRADA, XRN1, PFDN4, CEL, RINT1, HGS, CHPT1, RPL3, UBC, UBE2I, RUMY1, UGT2B17, HSD17B14, AMT, TPM3, ZNF718, SPTLC1, UBE2Z, STOM, TLCD3B, MYBL2, CD300C, LARGE1, EEF1G,
ABCE1, ZNF816, PCBP3, PSG8, PFKM, CDC16, GPT, GJB1, SERPINB5, FGB, RRAD, PRDM16, CER1, BRD1, RPL4, TRIM67, NLRP10, RPS3A, H2AC11, RIGI, BTN3A3, NUP54, TKTL1, ELOC, HDDC2,
RPL13A, FLOT2, ZNF675, SEC14L5, RGS19, UGT1A9, H4C15, TKT, SENP3, ANK3, NBPF14, MVD, TVP23B, SH3D19, TP53, STIMATE, RCC1, CHMP6, ZNF44, ZNF501, ZNF763, ZNF629, IRX1, RPS6KB2, UPB1,
RNASE3, EFNA5, PLAC8, ZNF436, IMPDH1, FEZF2, RPL8, ZKSCAN7, PIH1D1, SEC62, RGL2, ENO4, CD9, LNP1, CYBB, RIOK1, NPM1, P4HB, CTRL, PHGDH, HMGA1, UGT2B7, PRDX5, UBAC2, MCM7,
RPS11, MEOX2, RPEL1, DNAJA2, DHRS4L2, SCGB2A1, CD82, RUVBL2, ARF4, RPS26, TRUB1, SPIN4, SUMO2, VDAC2, EHBP1, SORD, CENPE, VARS2, ENTPD4, GALT, HCFC2, PROB1, ATP8A1, RPS16, UGGT2,
TTC38, DNAJB13, TMED2, EHD1, RPS15A, SPTLC3, MMP11, SMG1, H4C7, OSBPL5, IL20RB, FDPS, TET3, PHYH, ZNF43, PSTK, BCL10, ILKAP, PIF1, GNL2, ACSL4, DR1, NMD3, PIKFYVE, CYB5B,
CCS, MPZ, EMSY, SPARC, ACTR3C, SDF2, LYZL1, RTRAF, EPB41, CREB3L4, SND1, VIPR1, TSPO, RPE, SARNP, EIF5A2, HAO2, DNAJB11, GPS2, KIN, HNF1A, PIK3C3, ACO2, GRID2, RAB1B,
LRR1, PTGDR, NEDD4L, BAIAP2, LSR, TMC6, ACOT13, ALG14, HNRNPC, ORAI1, TUBB, SEC63, SRC, WWP1, LY6E, SP3, SAP30, ALPG, RGS12, CHIA, SAP18, HARBI1, APOD, HDAC9, NENF,
IREB2, SYT12, APP, FBXL5, NOX1, LVRN, CLPS, CYB5R3, ARAF, RBM44, PSME3IP1, SMG7, ABHD13, ANK2, TPSAB1, RGS10, NR0B2, CDC34, MYO1B, DSC3, ABCA3, GJA1, ERV3-1, SUMO4, RGS4,
PLPP3, UBE2K, CSNK2A2, POLR1D, UMPS, AURKAIP1, ERVFRD-1, RABIF, FLNC, EPHA1, FKBP2, S100A6, SLC20A1, NUP35, ZW10, G3BP1, NTSR1, IRX3, MT1A, KRT81, SEC16A, VAPB, EIF2AK2, MAPRE1, RPL10A,
STX6, PABPC4, ACTR3B, MAPK1, PSMA6, UQCRFS1, RPL18, SEPTIN3, FLNB, RGS7, UBA1, ANXA2, HAPLN1, SCIN, CUL3, GAGE2A, MCAT, ITPK1, CRABP2, F11R, LAMTOR5, CMC4, QSOX1, KLK15, LSM2,
RCN1, RGN, WIPI1, MPHOSPH10, HNRNPDL, AHCYL1, SYTL5, MZB1, CPQ, CTPS1, OSBP2, SLC6A1, BAK1, RPS7, MITF, STK16, TNPO1, RPS6KB1

Link: http://amigo.geneontology.org/amigo/term/GO:0009506
